Organism: Drosophila melanogaster
Source: Alliance of Genome Resources curated wild-type expression

Genes expressed here (1):
- dsx (doublesex): (adult stage, in situ reporter) PMID:20454565; (adult stage, in situ reporter) PMID:24991959

Further genes annotated to more specific terms (1):
- fru (fruitless)

Structure: descending neuron of the posterior brain DNp13
Doublesex-expressing adult descending neuron belonging to the DNp group, having a cell body in the posterior medial protocerebrum, ventral to the pC1 cluster (Robinett et al., 2010; Wang et al., 2020). There is one of these cells per hemisphere (Robinett et al., 2010) and it has a sexually dimorphic branching pattern (Kimura et al., 2015; Wang et al., 2020) and different functions in the male and female (Takayanagi-Kiya and Kiya, 2019; Wang et al., 2020).
Identifier: FBbt:00047646
Synonyms: adult doublesex pMN1 neuron; DNp13; DNxn031; doublesex-expressing posterior Medial Neuron 1; dsx-expressing posterior Medial Neuron 1; dsx-pMN1
Parent terms: is a descending neuron of the posterior brain; is a sexually-dimorphic neuron; is a adult brain doublesex neuron
Child terms with annotated genes: descending neuron of the posterior brain DNp13 (male) (1)
